GO term: positive regulation of cell development
Species: Macaca mulatta
Database: Gene Ontology annotations
Description: Any process that increases the rate, frequency or extent of the progression of the cell over time, from its formation to the mature structure. Cell development does not include the steps involved in committing a cell to a specific fate.
Identifier: GO:0010720
Parent terms: is a positive regulation of cell differentiation; is a regulation of cell development
Regulates: positively regulates cell development
Child terms with annotated genes: positive regulation of cell morphogenesis (14); positive regulation of skeletal muscle fiber development (7); positive regulation of neurogenesis (90); positive regulation of cardiac muscle fiber development (1); positive regulation of endothelial cell development (6); positive regulation of chondrocyte development (1); positive regulation of cell maturation (6); positive regulation of hemopoiesis (104); positive regulation of intestinal epithelial cell development (1); positive regulation of type B pancreatic cell development (1)
Aspect: biological process
Evidence codes: IEA electronic annotation

Genes annotated directly (1):
- IL34 (interleukin 34): involved in, IEA

Further genes annotated to more specific terms (208):
ZMIZ1, QKI, VEGFA, PLA2G3, TNFRSF1B, EP300, SOX4, PRKDC, RHOH, CSF1, CBFB, VIM, CCR1, IL23A, RARA, KAT5, BDNF, WNT2, EGR2, ADAM7, NOTCH1, DSCAM, MYF6, GPRASP3, GATA3,
FOXO3, RASSF10, FMR1, RASGRP1, POU4F2, TMPRSS12, MME, TMEM64, IHH, NUMB, PCID2, HES1, IL6, MAP6, VSIR, SOCS5, LMOD3, GLI3, SEMA4D, SERPINF1, PRKCH, ZBTB1, PTN, IFNG, IL17A,
SMARCD3, VNN1, DUSP10, ISLR, CD4, BRD2, OBSL1, ZNF335, MMP14, TNFRSF11A, DCSTAMP, OPRM1, SOX11, FXR1, SHH, DBN1, METRN, TGM2, RELN, TESC, TAPBPL, F11R, LEF1, EEIG1, BMP4,
CDH5, SPI1, TNFSF11, BMPR2, PLXNB1, SYK, ROBO2, SEMA7A, EVI2B, HAX1, IL4I1, ZFP36L1, AGER, IL4, KLHL25, SOX8, TLR9, MYOG, FZD3, PLXND1, TNFSF9, PPARGC1B, TRIM32, ZFYVE27, SOX13,
KHDC3L, MALT1, PIK3R6, JUP, ZAP70, ZBTB16, IL12B, TM4SF19, BCL6, PCK1, HSF1, ZNF365, DDRGK1, MAP3K13, KDM1A, ATP11C, SHANK3, AP3B1, ROBO1, RIPK1, IL36B, MEGF8, FADD, CUL7, MDK,
IL1B, TRAF6, ZBTB7B, RHOA, ROBO3, CD74, SOX10, PLAG1, DISC1, PAFAH1B1, IL2, AXL, TNF, AMBRA1, TENM4, CAPRIN1, SS18L1, DCT, CD46, ACTN3, PRKCZ, NOTCH2, PROC, SHOX2, XBP1,
ADD1, SMAD7, CAPRIN2, NUMBL, SPEN, TREM2, GPER1, OPA1, TGFB1, DLK1, SOCS1, NXPE3, GOLGA4, LRP2, POU4F1, CDC45, PF4, FOXP3, MYF5, SERPINE2, ISLR2, CTNNB1, NCKAP1L, BIN1, CUX2,
PRKCI, GAS6, CLEC7A, RUNX3, FES, RAG1, BNC1, S1PR2, PLXNB2, MAMU-DRA, HCLS1, NKAP, PLXNC1, RAB21, MYOD1, ANKRD27, CHODL, CORO1C, RUNX1, TRPV2, NEURL1, IL18, NLRP3, CASP8, SIRT2,
FBXW8, CDH2, SART1, FXR2, CX3CR1, RFX3, INPP5D, ANXA1
